# E2F1 (E2F transcription factor 1) (part 4 of 8)

Organism: Homo sapiens
Source: UniBind robust binding sites
Method: ChIP-seq peaks with a well-placed motif match, within 1000 bases of a transcription start site; from most of the collection's experiments

Genes with a site, most supported first, continued:
TSACC, CCT3, PEX19, USF1, ENSG00000289121, DEDD, AL592295.4, AL592295.5, HSPA6, UCK2, SLC19A2, Z99572.1, PRRC2C, VAMP4, NIBAN1, DENND1B, TIMM17A, RNPEP, PPP1R12B, ACTG1P25, ENSG00000291234, ZC3H11A, ZBED6, AL592146.2, RAB29,
AC119673.1, VASH2, PTPN14, MARK1, MTARC2, MTARC1, ENSG00000286231, CDC42BPA, LOC105373289, RAB4A, RAB4A-AS1, C1orf198, ENSG00000223393, MAP3K21, TBCE, LOC124904559, ERO1B, HEATR1, OPN3, CHML, AL133390.1, ZBTB18, ENSG00000289055, ENSG00000235021, GTPBP4,
AL359878.1, ASB13, PFKFB3-AS1, UPF2, FAM107B, MEIG1, TRDMT1, ENSG00000254635, SVIL, ZEB1-AS1, NRP1, ZNF248, ENSG00000236514, BMS1, ASAH2B, AL589794.2, UBE2D1, JMJD1C, JMJD1C-AS1, ATOH7, KIFBP, TACR2, SGPL1, ENSG00000289738, PCBD1,
UNC5B, ENSG00000289592, ASCC1, ANAPC16, MCU, PPP3CB, PPP3CB-AS1, ZNF503, ZNF503-AS2, AC010997.3, ENSG00000272692, AC010997.5, RPS24, ZMIZ1, ACTA2, FAS, LIPA, IFIT5, FGFBP3, FGFBP3-AS1, PDLIM1, SORBS1, TM9SF3, LCOR, LZTS2,
OGA, KCNIP2-AS1, NT5C2, CFAP43, TIAL1, FAM53B, EEF1AKMT2, ENSG00000258539, GLRX3, LRRC27, BET1L, RNH1, HRAS, CHID1, CTSD, AC068580.1, ENSG00000250644, TRIM68, ZNF214, NLRP14, EIF3F, DENND5A, ELP4, IMMP1L, CD59,
CAT, HSD17B12, PACSIN3, SLC39A13, SLC39A13-AS1, CNOT12, AP000781.1, SSRP1, OSBP, LRRC10B, MIR4488, FADS3, ASRGL1, AP003306.2, B3GAT3, INTS5, POLR2G, SPINDOC, TRPT1, NUDT22, DNAJC4, AP003068.1, CDC42EP2, LOC105369344, SLC25A45,
ENSG00000290057, MAP3K11, SIPA1, AP5B1, DRAP1, C11orf68, ZDHHC24, ACTN3, LRFN4, TPCN2, FADD, CTTN, ENSG00000246889, GDPD5, USP35, KCTD21, GAB2, DYNC2H1, EXPH5, ENSG00000235910, BACE1, RPS25, TRAPPC4, ENSG00000283704, TIRAP,
ST3GAL4, GSEC, ETS1, MIR6090, APLP2, TEAD4, TSPAN9, TNFRSF1A, ENO2, EMG1, PHB2, ENSG00000290146, GABARAPL1, CMAS, INTS13, FGFR1OP2, CCDC91, AC022364.1, TMEM117, ENSG00000289229, SLC48A1, KMT2D, C1QL4, NCKAP5L, BCDIN3D-AS1,
BCDIN3D, ASIC1, LIMA1, ATG101, ENSG00000289854, CD63, CD63-AS1, RPL41, ZC3H10, MYL6, MYL6B-AS1, ANKRD52, GLS2, ENSG00000285528, COXFA4L2, OS9, TSFM, ATP23, TMTC3, CEP290, KITLG, LOC105369885, DUSP6, LTA4H, CDK17,
GAS2L3, NT5DC3, ENSG00000257327, NOPCHAP1, MTERF2, PRDM4, ALKBH2, PPP1CC, VHRT, RBM19, TBX3, KSR2, VSIG10, COX6A1, ENSG00000111780, POP5, BCL7A, B3GNT4, CLIP1, GTF2H3, EIF2B1, CCDC92, SLC15A4, NOC4L, DDX51,
IL17D, AL161772.1, EEF1AKMT1, RNF6, AL138966.2, ENSG00000230641, RASL11A, PAN3, ENSG00000261485, ENSG00000289302, SPART-AS1, SPART, CCDC122, LACC1, ENSG00000226519, SMIM2-AS1, NUFIP1, GPALPP1, GTF2F2, COG3, TBC1D4, ABCC4, FARP1, ENSG00000224418, TPP2,
GAS6, GAS6-DT, AJUBA, ENSG00000258457, ENSG00000259132, ACIN1, C14orf119, NGDN, DHRS4L2, PSME1, GMPR2, NEDD8, NEDD8-MDP1, STXBP6, SCFD1, ENSG00000258704, RN7SL2, AL627171.1, ENSG00000282885, AL133485.3, PLEKHG3, SPTB, MAX, PIGH, ENSG00000289626,
ACTN1, ACTN1-DT, DNAL1, LTBP2, ALKBH1, SLIRP, NRXN3, CCDC88C-DT, LGMN, BTBD7, UNC79, SYNE3-AS1, AL160313.1, SLC25A29, DYNC1H1, ARHGAP11B-DT, ARHGAP11B, MTMR10, ENSG00000259720, EMC4, GOLGA8B, RASGRP1, FSIP1, LOC105370941, EXD1,
CHP1, RPAP1, TYRO3, JMJD7-PLA2G4B, JMJD7, AC020659.2, TTBK2, FRMD5, SLC28A2-AS1, AC051619.11, AC090527.3, TMOD2, PIGB, PIGBOS1, ZNF280D, GTF2A2, TLN2, USP3, ZNF609, MTFMT, AC013553.3, SMAD3, ENSG00000259347, THSD4, CT62,
CELF6, ENSG00000273025, EDC3, RPP25, MAN2C1, ENSG00000260274, PTPN9, PSMA4, CTSH, TMED3, ST20-MTHFS, ENSG00000288604, MIR9-3HG, MAN2A2, HDDC3, AXIN1, RAB11FIP3, CAPN15, ENSG00000277142, MCRIP2, ENSG00000228201, WDR90, JMJD8, ANTKMT, LMF1,
TSR3, GNPTG, UNKL, PKD1, MIR3180-5, FLYWCH2, ZNF213, ZNF213-AS1, NAA60, ENSG00000263212, NUDT16L1, PKD1P6, AC126763.1, MIR3180-4, NDE1, CEP20, UBFD1, EARS2, IL4R, AC106739.1, SPNS1, ENSG00000261067, ENSG00000205534, ENSG00000279583, ZNF771,
SRCAP-AS1, DNAJA2, DNAJA2-DT, TENT4B, CYLD-AS1, IRX3, BBS2, NUP93, NUP93-DT, RSPRY1, PSME3IP1, MMP15, EDC4, DUS2, DDX28, SNTB2, NQO1, NQO1-DT, DHODH, AC009053.2, PDPR2P, FA2H, TMEM231, KARS1, ENSG00000166848,
LINC01229, MAFTRR, HSDL1, DNAAF1, ZDHHC7, MVD, SNAI3-AS1, SNAI3, PIEZO1, TIMM22, SLC43A2, HIC1, METTL16, PAFAH1B1, MED11, AC091153.4, EIF5A, NDEL1, PMP22, LOC124903931, ENSG00000279660, UBB, SREBF1, ENSG00000262074, MAP2K3,
IFT20, PIGS, FLOT2, AC024267.6, MYO18A, NF1, MIR4733HG, UTP6, MYO1D-DT, RFFL, ENSG00000267321, DHRS11, DUSP14, ENSG00000289110, SYNRG, AC243585.2, NPEPPSP1, MRPL45, PSMB3, PIP4K2B, KCNH4, HSD17B1-AS1, ARL4D, LSM12, AC003102.1,
KANSL1, KANSL1-AS1, ENSG00000262879, LRRC46, MRPL10, XYLT2, CACNA1G, ANKRD40, TRIM25, AC015912.3, COIL, MSI2, ENSG00000286732, ENSG00000289147, PPM1E, APPBP2, ENSG00000259349, CEP95, LRRC37A3, AMZ2, AC005332.1, ENSG00000227036, MRPL58, MRPS7, GGA3,
GRB2, ITGB4, WBP2, PRPSAP1, AANAT, UBE2O, RHBDF2, LOC105274304, CBX4, TBC1D16, CCDC40, ASPSCR1, AC132872.1, LINC01970, AC132938.6, WDR45B, QTGAL, LPIN2, MYL12A, AP005329.3, ARHGAP28, ENSG00000266441, RAB12, MTCL1, TWSG1,
TWSG1-DT, PPP4R1, ENSG00000263627, PTPN2, ABHD3, ZNF521, KCTD1, DSG2, MIR924HG, PIAS2, KATNAL2, HDHD2, MYO5B, SLC66A2, MIER2, TPGS1, ENSG00000266933, CDC34, RNF126, AC004156.1, WDR18, POLR2E, ATP5F1D, MKNK2, ZNF554,
GNA11, NFIC, DAPK3, PTPRS, ZNF557, MBD3L3, INSR, PEX11G, ZNF558, MBD3L1, AC008734.2, ZNF562, PPAN, PPAN-P2RY11, YIPF2, TIMM29, LDLR, ELOF1, ZNF700, ENSG00000267179, ZNF443, ENSG00000268870, WDR83OS, ENSG00000269590, PRDX2,
THSD8, GCDH, GADD45GIP1, ENSG00000141858, KLF2, SLC35E1, LOC105372295, BABAM1, ENSG00000269307, ANKLE1, PGLS, PGLS-DT, KLHL26, ENSG00000064489, RFXANK, BORCS8, ZNF682, ZNF430, ZNF738, ZNF100, RPSA2, ZNF254, LINC00662, LINC02987, LSM14A,
ZNF146, ZNF565, ZNF829, ZNF568, ZNF420, AC010632.1, ZNF383, ZNF875, ZNF570, ZNF569, SPINT2, ECH1, PAK4, DYRK1B, ZNF546, AKT2, SERTAD1, AC010271.2, B9D2, ARHGEF1, DEDD2, MEGF8, PVR, ERCC1, VASP,
FBXO46, BICRA, BICRA-AS2, RPL18, PPP1R15A, FTL, FUZ, ZNF615, ZNF808, ZNF160, ZNF765, PRPF31, TFPT, MBOAT7, TSEN34, RDH13, PPP1R12C, AC010327.8, PPP6R1, TMEM238, ZNF784, ZNF460, ZNF460-AS1, ZNF548, ENSG00000269533,
ZNF416, ZNF134, ZNF552, ZNF606, ZNF606-AS1, ZSCAN22, LOC105372480, CHMP2A, EIPR1, TRAPPC12, ADI1, LOC124907725, MBOAT2, ENSG00000290023, GRHL1, LOC105373422, NOL10, RN7SL832P, NTSR2, NCOA1, EFR3B, OST4, FOSL2, WDR43, TTC27,
LTBP1, HEATR5B, GPATCH11, ATL2, EML4, MTA3, KCNG3, LRPPRC, ENSG00000288707, PRORSD1P, CFAP36, PUS10, PEX13, MDH1, WDPCP, ENSG00000288986, ACTR2, ENSG00000273763, NFU1, PCBP1, TIMCC, AC022201.2, CCT7, STAMBP, DNAH6,
ADRA2B, ANKRD36, TBC1D8, TBC1D8-AS1, MAP4K4, RANBP2, NPHP1, POLR1B, INSIG2, TMEM177, NIFK, PLEKHB2, ORC4, MBD5, STAM2, AC079790.2, UPP2, ACVR1, COBLL1, AC019197.1, STK39, TLK1, MAP3K20, CHN1, MTX2,
OSBPL6, ANKAR, STAT1, MYO1B, MYO1B-AS1, ANKRD44, ENSG00000225979, SF3B1, COQ10B, MARS2, PLCL1, AC069148.1, PLEKHM3, SNHG31, RPL37A, RPL37A-DT, CHPF, TMEM198, CT75, FARSB, PDE6D, DIS3L2, USP40, MSL3P1, ILKAP,
AC016999.1, LINC03100, ENSG00000291147, NRSN2-AS1, SCRT2, ENSG00000270299, IDH3B, ENSG00000228293, ANKEF1, SEL1L2, MACROD2, DZANK1, POLR3F, KIZ, FRG1BP, ID1, PDRG1, MAPRE1, ROMO1, NFS1, MROH8, MANBAL, BLCAP, SDC4, SYS1,
SYS1-DBNDD2, PIGT, ELMO2, B4GALT5, KCNG1, ZFP64, ZNF217, PFDN4, PMEPA1, NKILA, NELFCD, ENSG00000285091, TAF4, LOC105372705, ENSG00000130703, MRGBP, NKAIN4, ARFGAP1, DNAJC5, SAMD10, OPRL1, RGS19, LOC105377134, RBM11, ADAMTS1,
HEMK2, ENSG00000288711, CBR3, ETS2, AF129408.1, SLX9, LINC01547, AC004471.1, ENSG00000260924, ENSG00000289481, SEPTIN5, TXNRD2, PRODHLP, MIR301B, SMARCB1, RTCB, RBFOX2, SH3BP1, ENSG00000285304, TRIOBP, PICK1, CBY1, FAM227A, TNRC6B, ZC3H7B,
AL021878.2, ENSG00000182057, CYB5R3, LOC124905134, SELENOO, TRABD-AS1, PPP6R2, TADA3, ARPC4, ARPC4-TTLL3, TTLL3, AC022007.1, IQSEC1, ANKRD28, PLCL2, SGO1, ENSG00000231304, DYNC1LI1, GOLGA4, AC092053.2, SLC25A38, AC104850.2, ZNF621, TRAK1, HIGD1A,
ENSG00000280571, POMGNT2, ANO10, CCDC12, KIF9, KLHL18, PFKFB4, CELSR3, INKA1, RBM5, SEMA3F, ZMYND10, HEMK1, AC096920.1, CISH, ALAS1, TWF2, NISCH, ABHD6, PXK, THOC7, MAGI1, SLC25A26, FAM86DP, LINC02018,
CHMP2B, MIR4795, ZNF654, LOC128031834, RMP64, NEPRO-AS1, TIMMDC1, ENSG00000272662, CFAP91, ENSG00000285585, GOLGB1, ENSG00000288868, MIX23, FAM162A, PDIA5, FAM86JP, AC092903.2, TXNRD3, CHCHD6, FAM86HP, DZIP1L, TRPC1, AC072028.1, COMMD2, ENSG00000240875,
LEKR1, IL12A-AS1, C3orf80, LINC01322, AC069243.1, TERC, Telomerase-vert, SEC62, FHL1P1, ENSG00000279673, FNDC3B, ZMAT3, ENSG00000272721, MAP3K13, CCDC50, LINC02026, SDHAP2, AC233280.1, ENSG00000260261, SDHAP1, ABCA11P, SLC75A1, ENSG00000249673, MSX1, MAN2B2,
MRFAP1, AC097382.3, ABLIM2, ENSG00000290015, LIMCH1, NFXL1, SGCB, CHIC2, ENSG00000287534, SRP72, ENSG00000289393, MTHFD2L, AC093677.2, AREG, USO1, STBD1, ENSG00000289515, ENSG00000284516, GPAT3, TIGD2, SGMS2, CYP2U1, SEC24B, SEC24B-AS1, ARLN,
BLTP1, MAML3, TBC1D9, ENSG00000273472, DCLK2, SH3D19, FHDC1, TMEM144, CLCN3, AADAT, ENSG00000271538, CCT5, ATPSCKMT, DAP, DAP-DT, DNAH5, WDR70, RICTOR, ENSG00000289196, RPL37, TMEM267, AC114956.3, EMB, SNX18, CDC20B,
MTREX, DHX29, SMIM15, ENSG00000251279, TRIM23, TRAPPC13, SHLD3, FCHO2, ENSG00000272081, ANKRA2, UTP15, NSA2, GFM2, SCAMP1, SCAMP1-AS1, ENSG00000289317, MSH3, DHFR, ENSG00000205464, COX7C, ERAP1, RIOK2, AC008883.3, NUDT12, MCC,
C5orf63, ENSG00000279446, SLC22A4, AFF4, AFF4-DT, FAM13B, ENSG00000246323, CTNNA1, SIL1, ENSG00000280987, SNHG4, CXXC5, PFDN1, IK, NDUFA2, MIR3655, SPRY4, LINC01844, ADRB2, RBM22, HAVCR2, MED7, RARS1, RANBP17, UBTD2,
LOC105377730, RPL26L1, RPL26L1-AS1, KIAA1191, ZNF354C, TBC1D9B, RNF130, MAPK9, MAPK9-DT, CNOT6, ENSG00000233937, SERPINB6, LINC01011, BPHL, PRP4K, AL138831.1, ECI2, ECI2-DT, AL136309.4, MYLIP, H4C2, H2BC4, H3C4, LINC01623, TRIM27,
TRIM39, HCG18, RPP21, PRR3, ABCF1, ENSG00000290047, MRPS18B, PPP1R10, C6orf136, VARS2, MICA, HSPA1B, ENSG00000289829, WHR1, DXO, AGPAT1, RNF5, GPSM3, TAP1, LINC03219, ENSG00000289559, SLC39A7, RXRB, DAXX, CUTA,
KCNK5, FOXP4, FOXP4-AS1, MRPS10, TBCC, CUL9, POLR1C, SLC29A1, ENPP5, GSTA4, RN7SK, LRRC1, BEND6, SENP6, MYO6, IBTK, SNX14, ENSG00000280277, UBE2J1, MDN1, KLHL32, FBXL4, TSTD3P, PREP, ENSG00000286084,
CRYBG1, RTN4IP1, QRSL1, ENSG00000272476, ZBTB24, ZBTB24-DT, TUBE1, FAM229B, MARCKS, KPNA5, HDDC2, AKAP7, ENPP1, STX7, TBPL1, LOC128092253, MTFR2, PEX7, PERP, PEX3, ADAT2, SHPRH, AL138916.1, MTHFD1L, ENSG00000288520,
CNKSR3, LOC101928868, SERAC1, GTF2H5, PACRG, PRKN, QKI, PHF10, ERMARD, DYNLT2, FAM120B, SUN1, COX19, SNX8, CHST12, GNA12, FOXK1, WIPI2, LOC124901582, ZNF12, TMEM106B, TSPAN13, ITGB8, RAPGEF5, FAM221A,
AC006026.3, PALS2, OSBPL3, SKAP2, PLEKHA8, RP9P, ENSG00000228015, STARD3NL, YAE1-DT, YAE1, STK17A, URGCP, URGCP-MRPS24, DBNL, ENSG00000288746, IGFBP3, C7orf57, UPP1, ZNF107, ENSG00000272693, ENSG00000289177, GTF2IRD1P1, AUTS2, RCC1L, CCDC146,
ENSG00000214439, ENSG00000291121, PTPN12, SEMA3C, AKAP9, GATAD1, BET1, TECPR1, ARPC1B, ATP5MF, ATP5MF-PTCD1, ZKSCAN5, TRIM4, CASTOR3P, EPHB4, POLR2J3-UPK3BL2, POLR2J3, SRPK2, CCDC71L, DUS4L, COG5, DUS4L-BCAP29, DLD, TES, ENSG00000275359,
ST7-AS1, CADPS2, GPR37, GRM8, CEP41, COPG2, AC234644.2, MKLN1, MKLN1-AS, CNOT4, ADCK2, MRPS33, TPK1, CNTNAP2, LOC155060, AC073314.1, REPIN1, CDK5, PRKAG2, GALNT11, Metazoa_SRP, ACTR3B, ENSG00000289146, MNX1, ENSG00000243479,
CLDN23, DLC1, C8orf48, BIN3, R3HCC1, ENSG00000253390, CDCA2, SCARA3, CCDC25, ZNF395, FZD3, PPP2CB, RAB11FIP1, PLPP5, ENSG00000289603, THAP1, ENSG00000286837, CEBPD, CHCHD7, PLAG1, BPNT2, TTPA, RRS1, RRS1-DT, MCMDC2,
LINC01607, AC009812.1, AC011773.1, DECR1, TMEM64, LOC124906712, UQCRB, UQCRB-AS1, SDC2, LAPTM4B, STK3, LRP12, EMC2, MAL2, EFR3A, ST3GAL1, ENSG00000261220, ENSG00000289050, MINCR, CYC1, PPP1R16A, SLC33A2, COMMD5, ZNF16, KANK1,
SAXO1, RRAGA, RPS6, CDKN2B, CAAP1, ENHO, STOML2, GBA2, RGP1, RECK, ENSG00000255872, PABIR1, FXN, ENSG00000285130, KIF27, CKS2, FAM120AOS, TDRD7, AL512590.3, MSANTD3, KLF4, ECPAS, ZNF483, ALAD, WDR38,
HSPA5, HSPA5-DT, GAPVD1, ZBTB34, RALGPS1, NIBAN2, TTC16, PTRH1, CDK9, MIR3960, MIR2861, FPGS, BBLN, GOLGA2, SWI5, ODF2, ZER1, SH3GLB2, CRAT, LINC01503, BARHL1, TSC1, MED22, DNLZ, SSNA1,
ANAPC2, NSMF, MRPL41, DPH7, STS, PUDP, MIR4767, PIR, TXLNG, PHKA2, ENSG00000286724, SMS, ENSG00000238123, ZNF674-AS1, ZNF674, SLC9A7, JADE3, SLC35A2, GPKOW, VCF2, ARHGEF9, LOC128031833, DLG3, DLG3-AS1, OGT,
LHFPL1, ZDHHC9, RBMX2, STK26, EOLA1, ENSG00000241489, EOLA1-DT, FLNA, ENSG00000225880, LINC01128, ENSG00000230021, SAMD11, HES4, GNB1-DT, PANK4, TP73, ERRFI1, ENSG00000238290, RERE, MTOR, VPS13D, ZBTB17, CPLANE2, NBPF1, ENSG00000186301,
CROCCP2, ENSG00000288636, RCC2, ENSG00000290096, ALDH4A1, CAPZB, ENSG00000158747, ZBTB40, PITHD1, ELOA-AS1, RSRP1, AL031432.3, LDLRAP1, PAFAH2, KDF1, SLC9A1, PEF1, ENSG00000235790, AC114488.3, ENSG00000290045, TMEM54, AZIN2, ZNF362, SMIM12, AGO3,
MNMIP1, MEAF6, MANEAL, MYCBP, FOXJ3, ERMAP, SVBP, CFAP144, AL139289.3, ELOVL1, ENSG00000288772, PTPRF, KDM4A, ENSG00000284989, CCDC24, EIF2B3, AGBL4, EPS15, KTI12, AL445685.1, ENSG00000285839, TTC4, GNG12, CTH, RPF1,
SYDE2, HS2ST1, FNBP1L, RWDD3, RWDD3-DT, SNX7, SLC35A3, AC118553.1, ENSG00000283761, DPH5, DPH5-DT, GPSM2, CELSR2, ATXN7L2, GSTM3, NRAS, SIKE1, PTGFRN, RNVU1-14, AC245014.3, H2BC21, ASH1L, ASH1L-AS1, DAP3, YY1AP1,
SSR2, LOC105371729, LAMTOR2, SLC25A44, NAXE, PRCC, CFAP45, MIR4259, ENSG00000287040, USP21, AL590714.1, NDUFS2, ENSG00000289141, AL831711.1, OLFML2B, MPZL1, KIFAP3, MRPS14, QSOX1, ZBTB41, ENSG00000290127, LAD1, AC119427.1, NAV1, ENSG00000228288,
AC098934.4, ADORA1, ENSG00000234775, YOD1, KCNH1, ENSG00000234233, LPGAT1, LPGAT1-AS1, ATF3, KCTD3, C1orf115, CAPN2, DNAH14, EPHX1, TMEM63A, RHOU, KCNK1, ENSG00000289305, COA6, COA6-AS1, LGALS8, LGALS8-AS1, SMYD3, PROSER2, RPP38,
RPP38-DT, ENKUR, THNSL1, GPR158, AL160291.1, RAB18, ZEB1, AL137026.3, PARGP1, TIMM23, BMS1P1, ENSG00000254929, ERCC6, OGDHL, SGMS1, CISD1, TSPAN15, MACROH2A2, PSAP, CHST3, DDIT4-AS1, CHCHD1, ENSG00000288823, POLR3A, ZMIZ1-AS1,
TSPAN14, CCSER2, PAWRP1, TCTN3, CC2D2B, BLOC1S2, OLMALINC, ENSG00000289301, BTRC, FBXW4, AC010789.2, ENSG00000272933, NANOS1, LINC03036, TACC2, MGMT, INPP5A, AL592071.1, ECHS1, MIR210, MIR210HG, AP2A2, TOLLIP, TOLLIP-DT, TSSC4,
OSBPL5, ENSG00000289518, PDE3B, KCNJ11, TSG101, ENSG00000289499, FANCF, DNAJC24, DCDC1, PAX6, RCN1, TP53I11, PEX16, DTX4, UBXN1, ZBTB3, FKBP2, LOC114841035, ENSG00000269038, MAP4K2, EHD1, KAT5, PACS1, AP006287.2, PC,
FAM86C2P, ENSG00000254610, ENSG00000290995, TCIRG1, IGHMBP2, MRPL21, FAM86C1P, ENSG00000291186, PAAF1, COA4, ENSG00000255136, KLHL35, RAB30, RAB30-DT, SRSF8, MSANTD4, ALKBH8, CUL5, AP003307.1, DRD2, CADM1, IFT46, USP2, TLCD5, RPUSD4,
SIRAL1, ST14, ZBTB44-DT, ZBTB44, GLB1L2, CD9, SCNN1A, ENSG00000255966, GAPDH, SMIM10L1, AC134349.1, HEBP1, HTR7P1, AC023790.2, H4C16, H2AJ, ENSG00000289909, LDHB, ENSG00000285854, PPFIBP1, FAR2, DENND5B-AS1, YARS2, AC087588.3, PKP2,
PRICKLE1, FKBP11, MCRS1, SMARCD1, DIP2B, SLC11A2, DAZAP2, SCN8A, CALCOCO1, HOXC13, HOXC4, IKZF4, ERBB3, KICS2, ENSG00000243024, TBC1D30, TMBIM4, ENSG00000228144, DYRK2, KCNMB4, ATXN7L3B, AC025257.1, AC010201.3, NDUFA12, CHPT1,
CHST11, APPL2, AC078874.1, TCP11L2, FOXN4, C12orf76, ARPC3, TCTN1, ATXN2, ATXN2-AS, BRAP, ACAD10, SUDS3, LOC124903031, NRAV, C12orf43, TMEM120B, PSMD9, ENSG00000256950, AC069503.4, LINC02985, VPS33A, ENSG00000256861, TMED2, ENSG00000247373,
SCARB1, AACS, ENSG00000279283, ZNF140, CRYL1, SPATA13, LSP1P1, ENSG00000276958, CDK8, ENSG00000237879, UFM1, LINC00571, SUGT1P3, ENOX1, AL162713.2, ITM2B, COMMD6, SPRY2, BIVM, DHRS4L1, CARMIL3, MDP1, ENSG00000260669, AP4S1, STRN3,
ENSG00000258655, EGLN3, MBIP, AL132857.1, TTC6, KLHL28, TOGARAM1, RN7SL1, AL365295.1, CGRRF1, KTN1, KTN1-AS1, NAA30, DHRS7, ENSG00000288779, SUSD6, PCNX1, AC004825.2, NEK9, AL049780.2, CEP128, SEL1L, CCDC88C, SYNE3, CCDC85C,
EVL, ANKRD9, CKB, TRMT61A, ENSG00000260285, PPP1R13B, PPP1R13B-DT, CLBA1, JAG2, BTBD6, CRIP2, FAN1, KLF13, OTUD7A, ARHGAP11A, ENSG00000262728, ARHGAP11A-SCG5, IVD, RHOV, ENSG00000274798, RTF1, ZNF106, CCNDBP1, AC068724.1, LOC124903478,
SORD, GALK2, AC026770.1, ATOSA, ENSG00000287500, DNAAF4, DNAAF4-CCPG1, PYGO1, ENSG00000285805, MYO1E, RPS27L, DAPK2, PLEKHO2, ENSG00000249240, SNAPC5, MIR4512, CIB2, SNHG21, AC105339.6, HDGFL3, MESP2, RGMA, LYSMD4, ALDH1A3-AS1, MPG,
DECR2, RAB26, LOC124900372, TFAP4, ENSG00000288935, PAM16, DNAJA3, ZNF500, ALG1, NAGPA, EEF2KMT, SOCS1, LITAF, SMG1P3, SCNN1B, TNRC6A, KDM8, NSMCE1, NSMCE1-DT, SLC7A5P1, ENSG00000288632, ZNF747, ZNF747-DT, ENSG00000261459, FBRS,
AC135048.2, LONP2, HEATR3, ENSG00000259843, MT1X, ENSG00000259827, POLR2C, GOT2, ENSG00000245768, HSD11B2, AC009061.1, CARMIL2, ENKD1, C16orf86, TANGO6, HAS3, PDXDC2P-NPIPB14P, PDXDC2P, ENSG00000290709, TAT-AS1, MARVELD3, AC009097.2, AC025287.2, C16orf46, ENSG00000245059,
ZCCHC14, ZCCHC14-DT, ACSF3, RPL13, ENSG00000200084, TLCD3A, WDR81, MIR22HG, DHX33, ENSG00000262099, ENSG00000262302, CLDN7, SLC25A35, STX8, ADORA2B, RASD1, DRC3, TOM1L2, DRG2, FLII, AC007952.4, SNORD3D, AC010761.6, PHF12, NSRP1,
AC104984.2, hsa-mir-423, MIR423, MIR3184, MIR4733, LRRC37B, ENSG00000264300, TAF15, AC015849.2, ZNHIT3, GGNBP2, GRB7, ORMDL3, LRRC3C, AC090844.2, SNORD124, MIR6884, NR1D1, STAT5B, VAT1, ATXN7L3, MAP3K14, ENSG00000291175, MAPT, ENSG00000261575,
ENSG00000291018, ENSG00000263293, EFCAB13, ENSG00000228782, ENSG00000291120, PNPO, ENSG00000234494, SNX11, HOXB9, SNF8, ENSG00000289021, ITGA3, PICART1, SPATA20, C17orf67, INTS2, MED13, ENSG00000289293, TANC2, AC005972.3, TMEM94, ST6GALNAC2, SEPTIN9-DT, SYNGR2, SOCS3,
SOCS3-DT, RAB40B, ENSG00000289945, FN3K, AP001033.3, SPIRE1, ROCK1, GATA6-AS1, GATA6, CABLES1, SLC35D4, IMPACT, EPG5, TNFRSF11A, SERPINB8, LOC105372165, MBP, ATP8B3, ABHD17A, GADD45B, ZNF555, SIRT6, ANKRD24, MPND, MYDGF,
DPP9, GTF2F1, ENSG00000214347, MIR6790, ARHGEF18, ENSG00000267852, PNPLA6, STXBP2, AC008763.1, LRRC8E, S1PR2, ECSIT, ENSG00000257355, ZNF878, DDX39A, BRD4, LOC124904643, ABHD8, MAP1S, PIK3R2, ENSG00000268173, PGPEP1, LPAR2, ZNF66, ENSG00000269107,
ENSG00000283201, AC092329.4, AC092279.1, URI1, CEBPA, CEBPA-DT, LRFN3, SYNE4, ZFP14, ZFP30, SERTAD3-AS1, ITPKC, ZNF526, ZNF230, ZNF230-DT, APOC1, ZNF296, TRAPPC6A, BLOC1S3, CCDC61, AC008622.2, MIR3190, MIR3191, SELENOW, FUT1,
KASH5, LOC101928295, FLT3LG, ENSG00000273189, ZNF432, AC011468.5, LOC137778871, ZNF600, CNOT3, LENG1, RPS9, AC245052.1, LENG8, LENG8-AS1, ZNF580, ZSCAN5A, ZSCAN5A-AS1, ZNF583, ZNF547, TRAPPC2B, ENSG00000268133, ZNF776, ZNF256, LOC124904784, ZNF8-ERVK3-1,
ZNF8-DT, ZNF8, RPS5, MIR4754, RNF144A, LOC101929691, SLC66A3, KCNS3, WDR35, WDR35-DT, RHOB, ENSG00000290108, ENSG00000276087, MPV17, EIF2B4, SNX17, SUPT7L, SLC4A1AP, YPEL5, EPAS1, ERLEC1, ENSG00000115239, ACYP2, ENSG00000289065, CIMIP6,
RPS27A, CLHC1, PNPT1, USP34, USP34-DT, PELI1, AC012368.1, PCYOX1, SMYD5, FBXO41, EGR4, PCGF1, ENSG00000290085, RNF181, ENSG00000288858, C2orf68, ENSG00000287362, INPP4A, UNC50, COA5, MITD1, MRPL30, PDCL3, IL18R1, FHL2,
ACTR3, BIN1, AC068282.2, RBM43, FIGN, METTL5, UBR3, DLX2, DLX2-DT, ITGA6, RBM45, UBE2E3, ZC3H15, MFSD6, SLC39A10, GTF3C3, SATB2, CFLAR, FZD7, AC064836.3, PARD3B, NRP2, TUBA4A, TUBA4B, COL4A4,
COL4A3, AC009407.1, ARMC9, EFHD1, AGAP1, MLPH, ENSG00000289261, SNED1, MTERF4, D2HGDH, AC114730.1, SRXN1, ENSG00000256566, LZTS3, ENSG00000289183, ATRN, RNF24, SNTA1, NECAB3, AL121906.1, TRPC4AP, EDEM2, NORAD, NDRG3, MTCL2,
ZHX3, LPIN3, L3MBTL1, FITM2, TTPAL, RNF114, SNAI1, CEBPB-AS1, NFATC2, TFAP2C, PSMA7, SS18L1, PRPF6, CXADR, URB1, ENSG00000256073, EVA1C, TMEM50B, ENSG00000237945, ATP5PO, HLCS-AS1, RSPH1, RSPH1-DT, AGPAT3, ADARB1,
SSR4P1, SEPT5-GP1BB, ARVCF, RTN4R, ZNF74, TMEM191A, LRRC74B, ENSG00000206145, ENSG00000290799, ENSG00000284630, TOP3B, CHCHD10, DERL3, MIF, LRRC75B, KIAA1671, MIAT, ENSG00000226912, ASCC2, CASTOR1, Z95114.4, CARD10, CSNK1E, TAB1, MRTFA,
TOB2, ENSG00000289841, MEI1, BIK, UPK3A, DENND6B, SBF1, ITPR1, ITPR1-DT, RPL32, CMTM7, CMTM6, GORASP1, TTC21A, ZNF620, VIPR1, ZDHHC3, LZTFL1, AC099782.2, PLXNB1, SHISA5, IP6K1, TRAIP, LINC03143, SEMA3B,
TWF2-DT, GLYCTK, ROBO1, SENP7, CBLB, ENSG00000288848, ZDHHC23, AC128687.2, IGSF11, KALRN, ZNF148, ENSG00000289324, SNX4, KLF15, NUDT16-DT, NUDT16, MRPL3, LOC105374114, SRPRB, AC080128.2, ARHGEF26, ARHGEF26-AS1, DHX36, MME, VEPH1,
GFM1, MFSD1, AC080013.5, ENSG00000206120, MECOM, PRKCI, TNIK, MFN1, RPL29P34, TTC14, TTC14-DT, MCF2L2, VWA5B2, EPHB3, ENSG00000289971, ENSG00000290021, ENSG00000231770, LSG1, FAM43A, LINC01972, LINC01968, TNK2, SDHAP4, ENSG00000226435, ENSG00000291192,
ENSG00000248564, FGFRL1, ENSG00000287778, TAPT1, ADGRA3, ENSG00000289201, TBC1D19, KLF3, ENSG00000231160, KLHL5, LIAS, RPL9, UBE2K, RBM47, GNPDA2, TEC, USP46, USP46-DT, KIT, ENSG00000272969, CRACD, RUFY3, GRSF1, CXCL2, ENSG00000289241,
CCNI, ENSG00000289496, PLAC8, ARHGAP24, EIF4E, AC019131.1, SLC9B2, TET2, FAM241A, CAMK2D, SNHG8, SNORA24, PDE5A, SLC7A11, GAB1, CPE, DDX60, AC080188.1, ENSG00000198948, SPATA4, WWC2, WWC2-AS2, SLC25A4, CCDC110, ENSG00000249679,
FAT1, CLPTM1L, ENSG00000286388, CMBL, TRIO, MYO10, GUSBP1, PDZD2, TARS1, ENSG00000249572, LIFR, LIFR-AS1, ISL1, ISL1-DT, MAP3K1, MIER3, PDE4D, NLN, SGTB, CCDC125, AK6, RAD17, TAF9, MARVELD2, IQGAP2,
F2RL1, ENSG00000289924, SERINC5, ENSG00000288741, CETN3, CETN3-AS1, ADGRV1, AC123595.1, AC123595.2, ENSG00000224032, SNORA13, KCNN2, PGGT1B, AC008494.3, TMED7, TMED7-TICAM2, COMMD10, ENSG00000271918, SNX2, ZCCHC10, ENSG00000287054, XTBD1, CTNNA1-AS1, HBEGF, SRA1,
VTRNA1-1, ENSG00000292256, NDFIP1, NR3C1, TCERG1, EBF1, LINC02202, UBLCP1, ENSG00000288764, C1QTNF2, CCNG1, ENSG00000254186, RAB24, PRELID1, PRR7, N4BP3, PHYKPL, FOXQ1, NQO2, NQO2-AS1, JARID2, H2AC6, H2AC8, ENSG00000287966, ZNF165,
AL121944.1, ENSG00000225173, ENSG00000224157, FLOT1, ENSG00000272273, ENSG00000288587, ZBTB12, B3GALT4, RPS10, RPS10-NUDT3, TEAD3, MDGA1, C6orf132, BICRAL, PTK7, SRF, DNPH1, ABCC10, YIPF3, SLC35B2, ENPP4, AL035701.1, TNFRSF21, ADGRB3, ENSG00000230910,
LOC127898563, FAM135A, FAM135A-AS1, KHDC1-AS1, ENSG00000243501, TENT5A, RRAGD, BACH2, ENSG00000260271, FAXC, COQ3, CCNC, ASF1A, HEY2, ADGRG6, HIVEP2, PHACTR2, RAB32, ZBTB2, LPAL2, RNASET2, ENSG00000249141, ENSG00000226445, LINC03014, LINC03015,
PDGFA, MICALL2, ENSG00000225981, LFNG, IQCE, RNF216, CYTH3, ZNF316, GLCCI1, AHR, LOC101927609, ENSG00000283321, NFE2L3, HOXA-AS3, TAX1BP1, TAX1BP1-AS1, FKBP9, GLI3, LINC03211, MRPS17, NIPSNAP2, ZNF92, SBDS, SBDSP1, POR,
MIR4651, TMEM120A, STYXL1, MDH2, LINC03009, PCLO, RUNDC3B, MTERF1, LOC112267986, PON2, SDHAF3, CCZ1P1, ENSG00000284707, AC073842.2, ZCWPW1, GNB2, UFSP1, SH2B2, PSMC2, CAV1, ARF5, ENSG00000242588, ENSG00000273270, IRF5, LOC105375501,
ENSG00000290319, LINC-PINT, ZC3HAV1L, TBXAS1, HIPK2, SLC37A3, SSBP1, WEE2-AS1, KRABD3, HTR5A, DNAJB6, FBXO25, MFHAS1, TRMT9B, TUSC3, PSD3, INTS10, XPO7, BMP1, TNFRSF10B, AC107373.3, PPP2R2A, UBXN8, RNF122, FGFR1,
RB1CC1, ENSG00000288818, LYN, ARFGEF1, ARFGEF1-DT, TMEM70, JPH1, HEY1, RBIS, WWP1, POP1, RIDA, NIPAL2, ENSG00000253669, RAD21, RAD21-AS1, MIR3610, AC068228.3, FBXO32, MTSS1, ASAP1, PHF20L1, ZFP41, ENSG00000264668, GFUS,
ZNF623, ZNF251, DMRT2, VLDLR, PTPRD, PTPRD-DT, MPDZ, AL162386.2, DCTN3, SIGMAR1, IL11RA, PIGO, PIGO-AS1, ATOSB, GLIPR2, SLC25A51, SHB, ALDH1B1, AL512625.2, ENSG00000289159, ENSG00000287750, NFIL3, ROR2, SPTLC1, NINJ1,
ZNF169, LINC02603, HABP4, CDC14B, PRXL2C, ZNF510, AL590705.1, ENSG00000254483, SUGT1P4-STRA6LP, TRIM14, SEC61B, ALG2, NR4A3, PTPN3, SNX30, SNX30-DT, RGS3, WHRN, PSMD5, DAB2IP, TTLL11, MAPKAP1, PIP5KL1, SLC27A4, LOC124900275,
ASB6, TOR1B, AK8, SPACA9, SURF6, AGPAT2, ENSG00000272679, ENTPD2, MAN1B1, MAN1B1-DT, NRARP, GTPBP6, SLC25A6, ENSG00000169093, CD99P1, MIR6089, LINC03112, CD99, RAB9A, OFD1, TRAPPC2, ZFX, ZFX-AS1, KRABD4, SYN1,
TBC1D25, AC231533.1, TFE3, NUDT11, FAM120C, RADX, TBC1D8B, ACSL4, ENSG00000289365, RNF113A, NDUFA1, APLN, UTP14A, LINC00629, RTL8A, ATP11C, AC245140.3, AGRN, VWA1, PRKCZ, MEGF6, NOL9, GPR157, H6PD, SPSB1,
RNU5E-1, AL021155.5, DNAJC16, ENSG00000291077, ATP13A2, NBPF3, ASAP3, NIPAL3, RPS6KA1, EYA3, ENSG00000254553, ZBTB8B, TMEM35B, ENSG00000284773, MAP7D1, LSM10, NDUFS5, RIMKLA, DPH2, ZSWIM5, SSBP3, PLPP3, MYSM1, PATJ, ENSG00000271200,
CACHD1, LINC01359, LRRC7, RABGGTB, SNORD45C, CTBS, ENSG00000284882, RPL5, ENSG00000280040, ENSG00000290126, SARS1, AMPD2, GNAT2, MOV10, PPM1J, ENSG00000261595, LRIG2, LRIG2-DT, BCAS2, DENND2C, WDR3, GDAP2, ZNF697, RNVU1-19, AC253572.2,
TXNIP, RNVU1-27, RFX5, RFX5-AS1, S100A11, S100A2, INTS3, CRTC2, ATP8B2, IL6R, DPM3, CLK2, NTRK1, COPA, NCSTN, MAEL, ILDR2, TIPRL, LAMC1, SWT1, TRMT1L, LHX9, CAMSAP2, PHLDA3, ARL8A,
RASSF5, CD55, SLC30A1, NEK2, NEK2-DT, PACC1, SMYD2, TLR5, LOC124904522, SUSD4, ENAH, ENSG00000289602, ACBD3, ITPKB, PSEN2, ENSG00000288674, WNT9A, PGBD5, LOC124904544, SIPA1L2, PRPF18, NMT2, PLXDC2, LOC124902388, BMI1
